microRNA set: POLR3H
Species: Homo sapiens
Database: miEAA, miRTarBase mature

microRNAs (8):
hsa-miR-1301-3p hsa-miR-324-5p hsa-miR-30d-5p hsa-miR-615-3p hsa-miR-423-3p hsa-miR-484 hsa-miR-423-5p hsa-miR-331-3p
